G2
Caenorhabditis elegans, WormBase anatomy annotations

Postembryonic blast cell, excretory socket in L1, G2.p becomes socket later

Identifier: WBbt:0004779
Parent terms: is a G cell

Genes expressed here (3):
- ahr-1 (Aryl hydrocarbon receptor protein 1): WBPaper00013450 | enriched, WBPaper00061340
- cye-1 (G1/S-specific cyclin-E): WBPaper00005708
- lin-12 (lin-12/Notch intracellular domain): WBPaper00002277; WBPaper00039902 | enriched, WBPaper00061340

Genes expressed here: WBPaper00040986 (10):
- C25D7.10 (TPT domain-containing protein)
- cdc-5L (Cell division cycle 5-like protein)
- ceh-41 (Homeobox domain-containing protein)
- ceh-43 (Homeobox domain-containing protein;Homeobox protein ceh-43)
- die-1 (C2H2-type domain-containing protein)
- elt-6 (Transcription factor elt-6)
- eor-1 (C2H2-type domain-containing protein;Zinc finger protein)
- nhr-25 (Nuclear hormone receptor family member nhr-25)
- rbm-26 (C3H1-type domain-containing protein;RRM domain-containing protein)
- zip-8 (bZIP transcription factor 8)

Genes expressed here: enriched, WBPaper00061340 (298):
C31C9.6, T01D1.8, Y51H4A.24, ttyh-1, fbxb-57, spe-46, F14F3.4, ztf-26, fbn-1, C16C4.18, vab-10, F32D8.13, mlt-7, lpr-3, wrt-10, C24H10.3, nhr-34, clc-2, dsl-6, R148.5, kpc-1, pot-2, K01A2.4, rml-4, dpy-2,
ajm-1, bam-2, dlg-1, ugt-58, nhx-1, K08H2.10, acbp-3, trap-2, T23B3.2, mboa-3, pdi-2, flp-33, fah-1, R09A8.5, F59C12.4, F32H2.6, dpy-18, mec-8, dre-1, ras-2, col-99, ech-7, mlt-8, D1005.2, rml-5,
mab-21, sym-2, nhr-163, peb-1, gcy-21, cutl-2, C05C8.7, nhr-35, C29E4.15, F40G12.5, fln-2, pah-1, nhr-126, srlf-31, T23B5.4, F57B9.1, Y38E10A.17, ztf-27, ref-2, dpy-7, ham-2, dpy-14, comt-4, fbxa-90, inx-5,
F53B3.5, M03F4.6, D1022.4, ZK1290.13, mex-3, mps-2, gldi-7, alh-10, noah-1, dpy-17, C17G1.5, H12D21.10, F55C9.3, txdc-12.2, AH6.3, frl-1, tth-1, fkb-7, igcm-3, frm-7, Y55D5A.3, K01A2.5, gly-6, lelo-2, mlt-11,
ptr-15, F56A8.9, B0198.3, T14B4.5, dpy-10, fbxc-52, cgef-1, ctg-1, F25E5.8, C46C2.6, mdl-1, Y43F8B.9, tlp-1, M04C3.5, ifbp-1, dbd-2, ZC518.8, M18.3, let-653, gpdh-1, K11D12.11, T27E4.7, rig-3, nhr-66, C37E2.2,
sqt-3, Y43F8B.22, K04G2.9, erd-2.1, T04G9.4, sptf-1, acly-1, txdc-12.1, clc-5, vab-3, cpin-1, ncam-1, mpst-3, T10G3.3, hrg-1, prx-5, nab-1, grd-6, ifa-3, taf-11.2, str-31, lin-1, noah-2, T19B10.2, F55C9.5,
nhr-23, npr-37, K10B4.3, srv-34, asns-2, F10E9.11, nsy-4, tmem-39, Y106G6D.8, T19B10.5, hmr-1, ret-1, dpy-3, C44C1.1, faxc-1, pmpl-1, nhr-146, Y51A2D.21, irx-1, T23F11.4, sdz-26, W09D10.5, pod-2, gmap-1, gtnt-2,
cylc-2, C14H10.2, C25E10.12, F31C3.6, F37C4.4, hgo-1, fasn-1, clec-196, mab-31, dpy-11, wts-1, tag-273, C30F12.4, nhr-22, sma-5, bli-6, gap-2, F56C11.5, F32D1.3, sma-9, Y6D1A.2, R03H10.2, dhs-27, clc-6, klp-4,
nhr-221, madd-2, let-4, col-183, Y46H3C.5, C26B9.3, Y77E11A.23, ceeh-1, Y37E3.30, clc-8, cpg-24, fbxa-169, nhr-44, C10B5.3, jac-1, F10G8.8, sma-1, W04H10.6, dsl-3, K02E10.4, C27F2.7, tes-1, inx-12, Y57G11C.31, cpg-20,
mup-4, C09F9.2, gln-1, nhr-161, ifb-1, nhr-58, ugt-20, vab-19, Y64G10A.7, hch-1, F36G3.1, idh-1, F53F1.2, gap-3, F17C8.9, aco-1, cki-2, rabr-1, Y47D9A.1, gtnt-21, act-4, gmeb-2, lin-24, Y43F8B.2, dhhc-4,
rnf-145, F21G4.1, rnt-1, ven-1, clec-1, ncs-5, Y50E8A.1, cpd-1, H40L08.2, Y110A2AL.4, mua-3, cutl-20, serp-1.1, sym-1, F55H12.7, nhr-90, cpn-2, F14B8.6, R05D3.9, K09G1.1, col-101, inx-13, bus-18, idpp-16, tol-1,
lpr-7, C54D1.7, M60.4, dlc-2, lin-26, vab-15, ncx-3, rml-3, C53A5.16, acn-1, gtnt-51, DC2.5, F01G10.9, C11H1.9, igcm-4, F26F4.8, F31E9.6, Y62E10A.19, K10D6.3, cyp-33E1, fbxc-40, T09F5.1, lpin-1
